Relations of Saccharomyces cerevisiae MPD2 in curated interaction databases, through Pathway Commons

MPD2 interacts with ADA2 (IntAct) [PMID 21734642]; ARR1 (BioGRID) [PMID 22875988]; CCR4 (BioGRID) [PMID 29158339]; FPR2 (IntAct/BioGRID) [PMID 16554755]; MSR1 (IntAct/BioGRID) [PMID 10688190]; NAB2 (BioGRID) [PMID 19840948]; NOT3 (BioGRID) [PMID 22875988]; NUF2 (BioGRID) [PMID 22875988]; SLA2 (BioGRID) [PMID 22875988]; SSA1 (IntAct) [PMID 19536198]; TAF6 (IntAct/BioGRID) [PMID 21734642].